Organism: Mus musculus
Source: Mouse Genome Informatics, Mammalian Phenotype annotations of single-gene genotypes

Genes whose perturbation gives this phenotype (3):
- Chd7 (chromodomain helicase DNA binding protein 7): Chd7<Whi>/Chd7<+> PMID:16207732; Chd7<Flo>/Chd7<+> PMID:16207732
- Crsl: Crsl/Crsl<+> PMID:16207732
- Trp63 (transformation related protein 63): Trp63<tm1Fmc>/Trp63<tm1Fmc> PMID:12368184

Phenotype: clitoris hypoplasia
decrease in the number of normal cells in normal arrangement in the clitoris, typically resulting in decreased size
Identifier: MP:0009101
Synonyms: clitoral hypoplasia; hypoplastic clitoris
Parent terms: is a small clitoris
